# ZNF564 (zinc finger protein 564)

Organism: Homo sapiens
Source: ChEA3 tissue library, brain
Content: genes co-expressed with the factor in samples of this tissue

Co-expressed genes (300):
SNX18P27, CEACAMP9, PRG3, CH17-333M13.1, RP11-300I6.5, RP11-56P9.6, PPP1R1AP1, CH17-248H7.3, RLN1, RP11-561N12.6, TECRL, OIT3, NXNL2, RP4-635A23.3, ARRDC3, SERPINC1, TRAPPC3L, TPH2, TIGD1, PTBP2, AC006042.8, IPO5P1, GCSAML, CTD-2192J16.20, ACSM2A,
ORC4, IYD, ANKRD20A19P, CFL1P7, LDHAL6CP, TOB1, FNIP1, CFAP69, PARP15, THUMPD1, RP11-95I19.2, LINC02898, TCF4, RDH16, AC108059.2, ZNF286A, DELEC1, RP11-646I6.3, RP11-307A17.2, RP11-484L7.2, ZNF562, HTN1, FCRL5, HTRA4, PHIP,
KCNE4, OR4A14P, TRIM59, SHPRH, G6PC1, AP002962.1, ALG10B, AL365202.1, RP4-635E18.9, PPP6R3, MPPED2, ZNF284, SPATA6L, ANKLE1, RP11-753G20.2, RP11-1212A22.7, GALR1, ZNF471, KLHL28, RP11-453N18.1, CYSLTR1, ANKRD10, CCDC150, ZIC2, CTD-2554C21.2,
HSD17B2, FRK, ACSM2B, RGPD5, REXO1L1P, CCDC169, OLA1P3, WDPCP, ASB4, PDE6A, ZSCAN22, VNN3P, ETNK1, BCL11A, KLRD1, AL023806.1, MMS22L, HTN3, BAZ2B, AKAP13, TEX35, AKR1B15, ZNF670-ZNF695, CHD9, ZDHHC15,
ZC3H11D, TMEM212, NIP7P3, GADL1, CYSLTR2, OCLN, SLC5A1, SOX4, ARHGAP15, KYNU, MTCO2P19, SRSF6, SHISA9, STON2, UGGT2, ALPK1, FMO5, CEP350, SYNE2, ARID2, TMEM33, CTD-3035D6.1, TLK1, ZNF518B, CREB5,
WTAP, RIN2, RP11-153M7.3, NFIA, TBL1XR1, SLFN12L, PPP1R12A, ANKRD36C, ARX, TOGARAM2, POTEC, ADH4, MDM4, ATP10B, CTCFL, DCLRE1C, NHSL1, MIPOL1, SREK1, RP11-5A11.1, SLC25A3P2, ZNF280D, RP11-169L17.3, TMEM182, RP11-1264N5.1,
BMS1P2, SULT1E1, FANCB, RP11-749H20.3, ASTN2, CLEC17A, ASB3, SPTLC3, AC074367.1, HPSE, MCOLN3, SYNC, IGDCC4, RP11-259P15.4, PAN3, ANGPT4, DRICH1, UGT1A1, SCART1, RP11-157L3.11, CHP2, TPTEP1, CEP44, FAM231D, EYS,
RPL9P30, SCUBE3, SYF2P2, CCAR1, MIR1915HG, NDUFS5P1, MSH4, HDAC9, EIF4EP1, FOXG1, CCDC122, STRN3, ZBTB8B, APOL4, SOX11, NIBAN3, INTS6, KIF20B, EVI5, RP11-460G11.2, PAPOLA, MRPL42, NUSAP1, H3-3B, SUCLG2P4,
ABCC9, RP1-76C18.1, ZSCAN30, ZNF175, MORC4, PPIP5K2, KCNK6, DENND2D, GSG1, FAM76A, BNIP3L, TCF23, AC008072.1, RP11-455G16.1, HMGN5, PRRG4, TCAF2, INTU, OSTCP8, RPAP2, PCDHA4, ZNF292, CCDC90B, RP11-124L9.2, TRA2A,
GGT6, POTEH, GLB1L3, ZNF619, GTF2IP7, KLF8, DNAJC24, RP3-520B18.1, MEIOB, SHISAL2A, WNK3, DDIAS, TNFRSF9, TPRXL, HBP1, SAMM50P1, COLEC11, UGT2A1, SIGLEC10, RGSL1, TTC34, C4orf36, CBR4, CCDC125, PABPC1P11,
APELA, MCTP2, MCOLN2, MTF2, ZNF518A, STMN1, BARD1, CENPE, RP11-351O1.4, ZNF675, HAT1, RP11-157K17.5, TRIM73, EPPIN, RPL3L, GUSBP3, NKTR, APAF1, THOC2, OPHN1, RBL1, FRG1HP, LCLAT1, SRGAP2C, ZNF774,
UTS2B, DENND2C, SRSF3, FYB2, SRGAP2B, SFT2D2, RASEF, RP11-16E23.4, EFCAB3, RP11-1267H10.3, SEC14L6, INO80D, SERPINA10, CPN2, NLGN4Y, FAM117B, RP11-1017G21.3, SLC22A25, IQCF3, TMEM154, TMEM236, CLN5, FAM241A, HEY1, IGFL2
